Hsp90 protein binding
Danio rerio, Gene Ontology annotations

Binding to Hsp90 proteins, any of a group of heat shock proteins around 90kDa in size.

Identifier: GO:0051879
Synonyms: Hsp90 binding; Hsp90 class protein binding
Parent terms: is a heat shock protein binding
Aspect: molecular function
Evidence codes: IBA biological aspect of ancestor; IEA electronic annotation

Genes annotated directly (5):
- ptges3l (prostaglandin E synthase 3 like): enables, IEA; IBA
- ttc4 (tetratricopeptide repeat domain 4): enables, IEA
- ppef2a (protein phosphatase with EF-hand domain 2a): enables, IBA
- unc45b (unc-45 myosin chaperone B): enables, IBA
- telo2 (TEL2, telomere maintenance 2, homolog (S. cerevisiae)): enables, IBA
